Organism: Mus musculus
Source: Gene Ontology annotations
Aspect: biological process
Evidence codes: ISS sequence or structural similarity

Shown not to apply (1):
- Tpr (translocated promoter region, nuclear basket protein): involved in, ISS

Further genes annotated to more specific terms (3):
- Syne1 (spectrin repeat containing, nuclear envelope 1)
- Sun2 (Sad1 and UNC84 domain containing 2)
- Sun1 (Sad1 and UNC84 domain containing 1)

GO term: nuclear matrix organization
A process that is carried out at the cellular level which results in the assembly, arrangement of constituent parts, or disassembly of the nuclear matrix, the dense fibrillar network lying on the inner side of the nuclear membrane.
Identifier: GO:0043578
Synonyms: nuclear matrix organisation; nucleoskeleton organization
Parent terms: is a nucleus organization
Child terms with annotated genes: nuclear matrix anchoring at nuclear membrane (3)
